# BETA CELL

Organism: Homo sapiens
Source: Enrichr library ARCHS4 Tissues
Set type: genes most highly and specifically expressed in a cell line or tissue across uniformly processed public RNA-seq samples
Resource: http://amp.pharm.mssm.edu/archs4

Genes (2315):
ARHGEF35, CHST8, ABCA3, GRM1, CCNJP2, PTPN21, TUB, PLEKHG3, BSN, CFAP91, DEFA8P, VN1R108P, RPS16P5, COX5BP3, PFKFB2, INS-IGF2, OR7A5, KIAA0319, CDC42BPA, KRT18P26, TNR, TMED6, KCTD9P4, ST8SIA3, PRRT1,
STRA6, DLG2, DIP2C, BCORL1, CCDC181, TEAD1, PEG3, DUSP10, RBM17P2, CACNA1B, SMARCE1P1, TMEM25, B3GALT2, GULOP, SVOP, ABLIM2, CASKIN2, NRXN1, SRCIN1, MTRNR2L10, SPINT1, CMIP, PCDHAC1, MORF4L1P4, KIF26B,
CNNM4, TNNI3K, SYT2, RBM11, SCGN, HMGN2P35, GOLGA6L4, OR52H2P, EPB41L4B, ADGRF3, UNC5CL, DTNA, STH, CPE, ZDHHC11, FAM90A20, SNED1, CBX1P2, OLFM4, OGDHL, DIPK1B, ALX4, LCN10, TSEN15P2, HNF4A,
MRPL53P1, KLHL29, LRRTM2, PTPRN2, MTND1P32, BSPRY, KLRG1, RAB39B, SLC22A13, SYN1, OR2A3P, CCDC110, TSPEAR, MTRNR2L7, MUC5AC, GARIN6, SNTG2, ARC, TMEM198, ANP32AP1, PCDHGA7, PI4KA, TP53BP1, GRIK5, SLC4A10,
PODXL2, KIF3C, SYT7, TCEAL2, RAB3B, GRIK2, OBSL1, SMG1P3, ME3, SAXO2, ACVR1C, NPHP4, CLDN6, STXBP5L, TSHZ3, ALG3P1, TMEM132A, NECAP1P2, PCDHB16, PLPPR4, MTCO1P28, ARHGAP35, RPL7L1P2, B3GNT8, RGS7,
TMEM178B, MTND5P26, GUSBP9, CFAP61, ZNF275, RAB11FIP5, CTTNBP2, FAM27B, GALNT14, RAB3A, EPHX3, CAMK2N2, MTRNR2L3, GNAO1, CRMP1, SMPD1, FOXE1, BNIP3P25, FGF17, RUSC1, PDZRN3, ZNF516, EEF1B2P7, RASGRF1, ARHGEF10L,
FLRT1, PROCA1, CFC1, KIF12, TCP11X1, FA2H, YRDCP1, CFAP70, CBX3P3, EEIG1, RASGRF2, FAM184A, MTCO3P39, TUNAR, DNAJB9, LAD1, KCTD9P5, RTL5, IGFALS, SEPTIN7P6, NUTM2HP, CIART, ARHGEF17, RIMS2, SLC16A12,
GLP1R, RGL1, AMIGO1, FABP5P5, SCGB2A1, JUN, SLC24A5, PIK3C2G, THSD7A, AIMP1P1, TDRD5, MAPK10, RIIAD1, NDUFB4P10, SNAP25, PRSS22, SHC2, LDB1, RALGAPA1P1, PDZD2, KCNA3, PCDHA6, CPA1, TCERG1L, KRT19,
PCDHB4, KLHDC8A, PRUNE2, ABCG1, RAB39A, GCNT7, OXGR1, CRACDL, NCOR2, NRBF2P5, ARHGAP44, PNMA3, FSTL4, TSHB, KCNMB2, VPS26BP1, NSMF, TMOD1, GPR50, EPOR, PCDHA5, LRRC9, OSCP1, FAM135B, KRT19P2,
NXF4, SERPINA4, SLC8A2, SSTR5, DMRTC1, PNLIP, PCGF2, SLC25A27, HS6ST3, NUTM2G, LRRTM3, THBD, BRSK2, SLC44A3, YAP1P1, EIF5AP3, AGKP1, AIG1P1, SEZ6L, ALMS1P1, PDPK2P, BRD1, SCG3, CTNNA3, ERVFRD-1,
ANKRD33, JUP, CACNA1A, HSPE1P28, PTPRF, SLCO4C1, TBC1D22B, TOM1L1, PAPSS2, RALGDS, P4HTM, RIPK4, HOOK1, PDE5A, SIPA1L3, FMN2, TTLL6, SRRM2, DCX, GPD1, NOL4, VGLL1, H2BC21, UNC13A, PTPRS,
CHDH, SEPTIN7P1, NUTM2E, CEL, CDCA4P4, ABCC6P2, RCAN2, DVL3, PPP1R14C, CIBAR2, ROBO2, CDIPTOSP, TENT5C, MTAPP1, ACTG1P1, DNHD1, BAHD1, CPSF1P1, GAD2, ELL2, MACROH2A2, KCNC1, CES5AP1, WDR86, AFF4,
CCDC8, AMPD2, ZMIZ2, ADM5, PCDHB6, GLT8D2, CNTN5, CRB3, FEV, FBXO41, CCDC183, TDRP, FAM131C, DUSP8, ILDR2, PAX1, CDH10, PPP2R2C, CSRNP1, FXYD6-FXYD2, RXFP3, LRFN2, GPHA2, FOXA2, ADCY1,
CAMKV, HADHAP1, GRIA4, TTR, SIX2, CLDN34, PCDHGA3, HYDIN, SCN3A, SERTAD4BP, CLSTN2, ELFN2, ABCA10, LRRC23, NPIPB9, PCSK9, SETP5, HECTD4, DNAI3, GLIS3, ACR, MSH5-SAPCD1, CAMK2B, RGS22, PHB1P15,
ACP3, CTXN2, CLDN7, ALPK3, GNAZ, RTL1, RFPL3S, OR9A1P, VWA5B2, COL2A1, DNAJC19P5, PPP1R9A, REG1B, RPL5P14, IL31, CFAP210, CNTNAP4, TMEM201, TCP11L2, TSPAN7, ZNF33BP1, RGPD8, COL6A6, KIAA1217, OR9A3P,
TLE2, NEURL1, MAFB, DOCK3, CALY, MTCO1P1, SLC18A3, SRP72P2, SLIT1, SIPA1L2, C2CD4C, LAMA5, CFAP157, MANEAL, RFPL3, RALGPS1, PTPRM, SCMH1, RUSC2, MUC3A, SEC24D, SLC5A7, FAR2P4, LRRC73, HPN,
NEO1, SCAMP5, DSP, TULP2, PM20D1, EIF4E1B, RYKP1, IGFBP5, FKBP6, POM121C, MUC13, AP3B2, SLC35D3, TM4SF4, ZKSCAN2, RPS29P22, JAKMIP3, PRSS8, CALM2P2, FOXE3, HNRNPA1P42, NALCN, IFT70A, PRSS3P2, THBS3,
BMF, MTUS2, KSR2, OTOGL, MYRF, C1QL1, SYF2P2, CLIC6, EP300, ESRP1, SPIN2A, NPY, ALK, SEC24A, SHANK3, HHATL, GAPDHP16, ENAM, BMP2KL, CELF6, HGD, KLKB1, DSG2, RET, DDX18P1,
GSTM3P1, PCDHB2, GRIA3, KCNH2, VDAC1P13, ASPHD1, PACRG, NINL, PLA1A, CFL1P3, GNB3, SEMA4B, ZNF454, PRODH2, KLHL42, NALF1, SLC2A12, ZDHHC8BP, VWC2L, TIGD4, LHFPL3, MTND6P32, USP2, MBD6, GPR52,
PTPRN, CDC50B, PALM2AKAP2, KNDC1, IGLON5, TMEM37, ANKRD26P4, NPB, DACH1, CABP7, IPO7P2, ENPP5, YRDCP2, PPY, TMEM54, KRT8P15, EGR4, CDON, PCDH17, ZXDB, OR13A1, TRPM5, LCN2, GPR75, NDUFAF4P1,
CFAP126, LCA5, VN2R17P, PROC, ZNF10, ANKRD6, PRPH, NAT14, DNAH1, RNF32, HSPE1P27, CBFA2T3, PCSK1, MRPL35P2, PLCH1, PRDM16, ANKRD61, RPH3AL, MYH14, B9D1, RORC, MUC5B, MYO6, CACNG5, SUSD1,
MTCO2P19, ATP5MKP1, CACNA1D, MTATP6P19, ZNF473, SLC7A8, KCNMA1, SYNJ1, ZNF703, DAG1, KCTD16, CRISP3, CNGA3, KRT18P15, RHOBTB1, EDN3, ZNF444P1, PRELID1P3, PDK4, ZBED6, TNS1, GAPDHP33, MTHFD1P1, SHISA7, TLCD3A,
CDCP1, ATP9A, LRGUK, CYP26C1, PRPH2, SYP, CPEB3, PNPLA7, SYNGAP1, PLET1, VAV2, SLC37A1, TMEM72, LY6G6D, KIAA1549, DNAH7, COX6CP1, SERPINE3, KRT8P30, ARMCX4, CHD7, SPATA2, FFAR3, KCNH6, NDUFA5P2,
P2RX2, FRAS1, FAM222B, CHGB, SHISA6, SLC17A4, EPX, CYCSP23, CELSR3, ZNF608, RUNDC3A, MTCL1, SH3GL1P3, RNF183, PKDCC, SLC45A2, NEBL, AKAP17BP, RAVER2, NDUFB4P6, GABRB2, SLC22A5, EVPL, HMGB1P7, FAM157A,
GFRA3, GAPDHP49, PTCH2, STOX2, KRT8, GJB1, MMP8, GAB2, FDPSP3, MAP1B, ADAMTSL2, MAPK8IP1, KCNK3, CD24, GPR27, SNRPCP4, SNX25, FCF1P3, IRF6, SPDYE2, PCDHGA5, FAM174B, ACTG1P22, RBM14-RBM4, MTCO3P11,
HNF1A, MAPK6P3, DUSP15, NPHS1, NBEAL2, ST14, PHB1P12, INSRR, BTBD17, VDAC1P7, PCDHB14, RGS11, NME5, SAMD11P1, MST1L, BCAR1, FAM167A, PAK3, C1QTNF3-AMACR, RTL8B, PAICSP6, LINGO2, GPR148, FGF9, PGBD5,
SAMD11, SPDYE2B, VTCN1, DCDC2B, DZIP1, SCAF4, GABRB3, ATP6V0E1P1, FOXN4, GPX2, FRMPD4, CTAGE8, POF1B, CSPG4P10, MTND5P16, CCDC184, SHROOM2, TAS2R30, GOLGA8M, CBARP, PA2G4P4, PAX6, KIAA1549L, LRRC4, MEI4,
SLC39A13, CPNE4, XPR1, PROX2, ATP8A2P2, TSPAN12, DLG5, CDK20, KCNK1, HEPACAM2, HIC2, BEND5, AMBRA1, SEMA6D, TPMTP2, CPEB4, FAM110C, FBRSL1, HSD3BP4, AMH, NXF2B, DNAH5, IQUB, TMEM151A, PSD,
IAPP, DNM1P51, PAH, POLHP1, ZNF391, NR0B2, OCRL, MTND5P15, HDAC1P2, B3GNT9, ATP6V0A1, CDHR2, GDAP1L1, SRF, GREB1, ATP4B, USH1C, SCAND3P1, HSF4, ISX, PYY2, DNAJC12, PRPS1P2, LAMB3, TRRAP,
SYT17, NCOA6, ALDH7A1P1, SLC27A6, CELF3, XKR7, SPEG, B4GALT6, TMEM163, RASSF6, KRT40, NACAD, PTGS2, SLC4A3, ZP1, G6PC2, MTND5P19, NR4A1, WFS1, CLPS, BTBD3, SACK1H, NKX6-1, TRPC1, PLXNB1,
PRLHR, RBP2, ZNF840P, DBIL5P, SGCE, TRL-AAG2-3, USP35, LINC00328-2P, SCUBE3, CEP170B, SNPH, VPS37C, NALF2, PLA2G1B, MMP24, PCDHGB3, TMEM108, ADRA2A, LRRC1, GAST, NUMBL, RPL7L1P3, IL5RA, CFC1B, DSCAM,
NPIPA7, BAIAP2, CDK14, PNMA8A, FAM149A, PLPPR5, RFX2, AKR1C2, NHSL3, KLF5, PRDM4, NAP1L5, PPM1AP1, PLCB4, SYVN1, COL17A1, RPS2P44, PYY, MYO3A, CYB561, TAS2R8, GPRASP1, STRCP1, ANKRD20A2P, SCRN1,
TOX, ABAT, ATP5PDP4, ZIM2, DUSP8P5, LRP11, OTUB2, INVS, FXYD2, PDLIM4, DDX18P5, OTOP3, WNK2, SLC35E1P1, GRM4, ZDBF2, CLDN4, MST1, ZNF460, AMZ1, HAPLN4, OR52I2, RPL7AP10, GABRP, CLUHP3,
KCNC3, PKP3, AQP12A, TMEM125, UBE2QL1, ZMIZ1, CLIP3, GPR42, ADCY5, ZC3H12C, KCND1, SLC17A6, SHROOM3, EPPK1, RIMKLBP1, RPL29P14, GARIN1B, KCNG3, CNIH2, PCSK2, EYA2, ZNF853, CDKN1A, RBFOX2, ECEL1P3,
NAV1, PNMA2, WFDC12, OTUD7A, PAPPA2, FAM81B, RBM22P4, PKD1P1, BANF1P4, F7, TICAM1, IQCH, CHST9, RGS9, ZDHHC14, ANGPTL2, FBXO10, SGMS2, RAP1GAP, TRIM9, ADGRG1, PLAGL2, ZXDC, EPB41L5, GPR173,
SSX7, IGSF21, TSSK4, COBLL1, MINAR1, NR0B1, MTND5P2, TARM1, CADM1, UCHL1, NR3C2, OR2A13P, CTRB1, GALNT3, HPCA, FKBP1AP2, ADARB2, LRRC10B, MAP1A, PLEKHB1, VEGFA, BAHCC1, TTC22, ZNF204P, AOC1,
TTBK1, LRIG3, ZDHHC1, TRIB1, CIMAP1A, FSTL5, HTR1DP1, CROCC2, RRAGD, CPLX2, TTC23L, BAAT, KLC2, CACYBPP1, IGSF22, TAMALIN, SPRED3, RPL23AP50, ERC2, ROR1, WDFY3, PSMD8P1, ANGPTL5, GJB7, ATP5MFP6,
IL17RB, UBXN10, ZDHHC23, EBAG9P1, CKMT1B, RAPH1, HIP1R, PCDHB5, OCLM, NEUROD1, SCN8A, ETNK2, SLC5A4, OR2A7, EIF5P1, ADCYAP1, PCDHGC4, DNER, SLC39A14, IGSF5, NT5C1B, KSR1, RAB3C, OFD1P17, LMO1,
SCG5, CLDN9, MAGEL2, NKAIN1, LYPD3, ZNF697, PRR12, NECTIN2, TTC21A, PERP, TBC1D30, UTS2B, STPG2, CBX5P1, ALOX12P1, PARM1, RPL21P54, ZNF324, JUND, TMEM184B, NECAB2, GRIA2, NDUFAF4P4, TCP11X2, SYBU,
PHB1P5, TMPPE, HNRNPMP1, PHF2, ASB9, DACH2, NEUROG3, RCC2P4, CEACAM6, OR7E2P, RTN1, TBC1D8, REC8, SRY, ELAPOR2, PDE3A, APCDD1L, H2AC20, PPL, DLK1, ESRRG, LARGE2, HMGB3P32, PPFIA3, GJA1P1,
CYB5D1, ABCA7, SNAP91, RAD51AP1P1, SPAG6, MYL7, SYT9, UNC79, HMGB1P23, CCDC92B, RNF128, TUBB3, PIANP, GTF3AP2, KRT80, VWA7, SHISAL1, MTCL2, SLC7A14, MTCL3, SNX18P8, CASR, PLCXD2, CLCN4, DEFA3,
SERINC2, ROR2, TRIM29, PRR15L, GCH1, MTRNR2L11, GGTA2P, SAP130, MATCAP2, TRAPPC9, CYP2D6, PCDHB12, RPL12P11, MAN1A1, EPHA8, ANO5, WASF3, HMGN1P12, PCP4, DYNC2H1, HLF, MCF2L, ETV1, CAMP, IKZF4,
CRACR2B, REM2, ARHGAP33, PELI3, TESK1, PCDHB3, EFNB3, HSD3BP5, IGSF1, SLC29A1, PSD3, TAS2R63P, EEF1A2, F11, FNTAP2, FNDC9, PDK3, MARK3P3, MAB21L4, NPM1P26, MTND4P32, QRSL1P3, SYNDIG1L, LDHAL6FP, NMNAT2,
BRAFP1, ASXL3, TMCC3, ST18, DPPA5P4, PABPC1P11, DNAH6, ALG2, TAF13P2, PPP1R8P1, SEPTIN3, OR4F3, SGSM1, SHISAL2B, TPM3P1, OLFM2, ENPP7P12, ID4, PRSS37, CAMKK1, PTPRH, CLDN3, SH3TC1, PHLDB2, IQSEC3,
MAP7, PATL1, PCDHAC2, ATN1, TMEM184A, MYT1, FAM27D1, NANOGP5, CRY1, POMGNT2, UHRF2P1, PPP1R1A, STK35, CACNA2D1, CTAGE6, CYP2D8P, MTRNR2L1, RTN4RL1, GCK, BPIFC, AP1M2, PHC1P1, VWA5A, GMNC, DMRTC1B,
BEND7, LOXL1, NR1D2, RNF180, ERRFI1, POLR2D, REEP1, ZNF805, KIF21A, NKX6-3, MARCHF10, PIPOX, DIO3, CELF4, SLC35F3, TMEM88, H4C5, FOXO1, NDRG4, CCSER1, ZPLD1, GARIN5A, CFAP144P1, RPL23AP30, SCRT2,
CASZ1, RLIMP1, TPPP, UBE2Q2P6, REG3G, RHOBTB3, PLAGL1, CXXC4, CIMAP3, CARMIL3, ENO4, VAT1L, PDE8B, ZCCHC18, BAIAP2L1, SALL2, MTSS2, ECEL1, PRKAA2, VLDLR, NFASC, MTND5P14, RASA4, NPPC, SYT4,
TRPM3, YBX1P4, PLEKHA7, WFDC2, CDRT4, ESRP2, RAB19, GRHL3, HMGN1P2, GCGR, GAREM1, MAGEE2, ST6GALNAC5, ADGRG5, GRK1, ADAMTS13, NMUR2, ABHD15, C1orf116, GOLGA2P7, PHACTR2P1, MCCD1P2, KLF11, NRSN2, PCDHGB4,
AQP12B, MYT1L, DPRXP5, BNIP3P40, HMGN1P8, DLL4, CHIAP3, HINT1P2, MED26, PROP1, TEKT2, CTRB2, ADAMTS5, PCDHGB7, CD276, PCDHB15, MAGEA2, PHB1P13, HFM1, ANKHD1-EIF4EBP3, PHF21B, ANKRD18A, SDHCP4, EFCAB8, NPTX2,
PCDHA2, AMACR, BRSK1, CDC42EP3P1, FAM169A, HS6ST1, MAGED4, KIF1A, ADAMTSL1, GNG4, MTRNR2L5, RFX3, PHKA1, UBE2Q2P16, MRAP2, USP41P, ALOX12P2, GDAP1, BEND3P1, IGSF9, LRRC61, ZSWIM5, EFS, RAB15, MTNR1B,
GALNT8, RPL35P6, UNC5D, PCDHA3, FAR2P2, MAB21L2, SPRED2, NTNG2, ABCA2, EBLN2, DNAJB2, LY6G6C, SSTR3, AURKAP1, INS, PCDHA1, CD177, CSPG4P11, RCC2P7, PRSS46P, IGF1R, GJD2, TMEM179, PLSCR2, NKPD1,
NTN1, SETBP1, CHODL, MAPRE3, MAP7D2, ALOX5, CFAP100, FOSL1, CAPN13, KLF10, ARG2, SLC25A22, KMT2C, GOLGA6L9, SYT13, MYRFL, TP53INP2, RAPGEF5, TAS2R46, CNNM1, CDX2, VN1R82P, SCN3B, HRH3, NAV2,
GLIS2, CAMK2N1, CLSTN3, USH2A, CLCNKA, BEGAIN, DEFA1, RAB11FIP1P1, WHRN, PTPRU, ENTPD3, ANKRD20A4P, DEFA4, GLRA1, MTND3P22, FURIN, BEX1, ZNF334, PKP2, TEX14BP, EIF1AXP2, DIP2C-AS1, RPL7P14, MCTP2, PAK6,
MRPS36P4, RSPH4A, KARS1P1, TMPRSS6, MTRNR2L8, MTCO3P19, LLGL2, PCDH20, CCNL2P1, AMER3, GRIN2A, RPL34P21, LCN12, FAR2P3, HS6ST2, PHKA1P1, ADGRG3, BCL9, NEK10, TAS2R15P, MTRNR2L12, TBC1D4, CDKN1C, ADGRL1, ARHGEF16,
LOXL4, SLC7A5, FLRT3, ANGEL1, NXF2, EDIL3, SLC44A4, TRIB3, MSI1, TSPAN1, SUCLG2P4, AGBL4, FBXL14, ZBTB46, NPC1L1, ZSCAN12P1, MTND5P32, RPS3P2, P2RY1, NPM1P30, NDN, SEPTIN5, IGSF9B, BTBD8, ATP6V0C,
APBA1, PDX1, DMTN, PTPN2P1, HYDIN2, CRIPTOP6, RPL12P9, NLGN2, WWC1, GAS2, PRR18, SLC45A1, PER3, KNOP1P2, CRY2, CELSR2, SLCO5A1, FLNB, TFCP2L1, EHF, GPR143, CLTCL1, GPR135, GPRASP2, P3H3,
GAPDHP51, ASIC3, PLXNA3, ZNF746, CHMP4BP1, ZNF446, MTND1P11, BTBD18, VWA1, TMEM59L, LSR, UBR4, AGR2, BACE1, MMP15, TFF3, GP2, MAP3K9, RAI1, KRT18P63, ULK1, RASA4B, NDUFB5P2, TRIO, CRYBA2,
BSNDP2, ANKRD65, FAT1, STK36, NPM1P43, CFAP43, AMMECR1LP1, CYYR1, SPRY4, FNDC3CP, OLFM1, HECTD2, ARFGEF3, LRRFIP1P1, SLC6A9, ATRNL1, ATP2C2, UNC13B, A1CF, CAPSL, FOXO6, RCOR2, FAM229A, ZC2HC1C, DEUP1,
WSCD2, CMTM8, MTND4P14, TH, LSM3P2, KLF3P1, PLEKHA6, DZIP1L, TMEM190, TMEM200A, KMT2A, SYT16, RGL3, CHAT, CERS1, SDK1, NDUFA3P1, FAM171A2, ERF, LSAMP, ZNF398, KRTAP10-2, UBE2V2P4, MTCYBP23, POU2AF3,
KCNQ2, HS3ST6, SLC7A1, DNAJB5, IDS, TNK1, FOXJ1, NEXMIF, RAD17P2, ACTL6B, ARHGAP32, FTLP14, HMGCLL1, GHRH, GALNT13, GATA4, CLTRN, KMT2D, FBXW8, SPDYE16, DDI2, HNRNPA1P76, FLG, ATP5MFP1, LDLR,
ACVR1B, ZNF75BP, TIPARP, PCDHGB5, FTH1P24, CDY4P, MARK1, PCDHB10, ENPP7P5, PCDHGB9P, MTCYBP32, TPPP3, RBM17P4, HSPD1P11, GOLGA7B, FBRS, FCF1P5, CAP2P1, NDUFB4P2, RPL13AP17, CCDC74B, HNRNPA1P68, WSCD1, CACNA1C, TCEAL5,
CLGN, SCTR, GPX3, TNFRSF19, EPS8L2, PEX5L, SF3A3P1, MAST4, LARP1P1, SMCO3, FTH1P25, PCDHB18P, HMGB3P22, HCN3, LMTK2, TLK2P1, ACAP3, SPTBN2, DRC4, FOSB, GNAS, MAPRE1P1, CRYBG3, ELOVL4, TCN1,
MTMR7, HMGB1P17, PVR, WLS, TMOD2, IGF2, COBL, WNK3, REG1A, ELF3, SLC18A2, SSC5D, NPM2, TRPV6, UBE2V1P1, SEC16A, CNNM3, ALB, TRO, NLGN1, FOXA1, DDC, ST13P10, SSPOP, MCC,
PSMD10P1, MTND6P18, SCRT1, ARF1P2, TATDN1P1, DCT, CAMK1G, RFX6, KAAG1, VIL1, CDC42BPG, RXRG, NCR3LG1, BLOC1S6, DNAH12, RPL23AP23, UNC5B, TNFRSF21, ASPNAT, CACNA2D2, CFAP65, RGS17P1, PPM1L, NANOGP2, SUSD4,
CAND2, MARCHF4, IMPDH1P11, EIF3KP1, FHIP1A, PGLYRP1, ADAM22, LEKR1, DPYSL4, BAZ2A, FAM13C, NEFM, RGS7BP, MAPK8IP2, SH3GL1P1, DNALI1, NOVA2, APOBEC4, SETP10, CDKL2, ZC3HAV1L, ZSCAN1, FBXO17, BRPF3, B3GALT5,
SULT4A1, HSD3BP3, FAXC, SSTR1, RGP1, DMAC1P1, ZNRF2P2, ADGRF2P, COX6CP13, ZNF503, NPTXR, MID2, SERPIND1, LRRC37A15P, MATCAP1, RAI2, EPHX1, LDOC1, ARHGEF5, HSPA8P19, RALYL, SYNGR4, THAP12P8, GCM2, ARVCF,
PFN1P2, CELA2B, GAPDHP42, TANC2, FAM27E2, LGR4, SPINK1, MARK2P8, GCNT1P1, RYR2, CDH22, SLC30A8, MTRNR2L6, PCBP2P1, C2CD4A, TMEM45A, GUCY1A2, MAST1, USP17L2, KCNJ16, H2AZP4, HSPB6, ATP12A, GPR142, CIMAP1C,
LHFPL7, HDX, RHBDD2, ODAD4, CEP295NL, LINGO4, SLC46A1, SLC22A17, CELA3B, MYEF2, ODAD3, OTOG, CCDC40, SPTBN4, DPPA2P1, SEMA6A, SOCS6, PPP1R26P1, LRRN3, LINC00431, FAAH2, PAICSP1, LURAP1L, OLA1P1, ZNF407,
ROBO1, TEX38, SPACA5, DNM1, SLC29A4, MUC6, KCNA6, SYNE4, DISP3, PCDHGB2, CYP4F30P, MS4A8, PTCH1, INPP1, KCNH7, B4GALNT4, FBLL1, COL27A1, CYS1, RPL12P20, IL20RA, NBEA, ZNF652P1, APP, ATP6V1G1P6,
LONRF2, CABLES1, REEP2, PSMA2P1, KIRREL2, ACER2, LRP2BP, RASD1, SLC34A3, CDCA4P1, CRTC2, APLP1, PTGDR2, TAGLN3, LMOD2, ARHGAP39, ZSWIM4, RIMKLA, YPEL2, ADGRV1, PBOV1, LAMA1, CSNK1A1P1, KCNH1, IGFL3,
WFIKKN2, GRB14, CAMSAP3, VWDE, DPP6, ZNF142, RBMS2P1, MAFG, ADGB, THRA, KDM6B, CCDC188, RHOB, PRRG2, DNAAF3, PLCXD3, CNKSR1, MYO1D, HMGB3P14, RUNX1T1, CAPN6, ARG1, SOBP, PEG10, LENG8,
NPDC1, NDUFA3P2, DLGAP4, SIM1, FBXL16, RPL23AP72, ZDHHC11B, OR1F12P, FOXA3, MTND2P2, CMTM4, GRIP1, CPA2, DDR1, NECTIN3, DCLK2, SCG2, AK3P5, CTNND2, GSTT2, LHX4, ABCC8, LRP5, CUL7, PCDHGB1,
NIP7P3, TPST1, PLK2, SDK2, KLHL15, CFAP44, FNBP1L, KLHL11, HCN4, EGR1, PDZD9, TMEM63B, EPHA6, TRAF4, RPS20P15, HNRNPA1P14, MTND2P29, PITPNM2, BCAS2P2, PGAM1P3, MEIS3, TMCC2, SUCLG2P2, TMEM151B, FTCD,
KLHDC9, C2CD4B, HID1, AMBP, RCAN3, ANKRD34C, MTND5P33, SNRPGP4, DTX3, IER3, RPL7P39, GOLGA2P4, OR10AD1, CDC42EP4, RPL30P13, SLC2A2, GPR119, ZBED3, PCDHGA9, TTC8, TMEM132D, TTC39A, TAC3, EPCAM, ERLN,
OR7E7P, LRATD2, ZHX3, SLC7A2, CHMP1B2P, SYT5, MASP2, FARP2, MAP2, TRAM1L1, DOK4, SREBF1, PCLO, THEMIS3P, CACFD1, L1CAM, MED12, DDX3P1, GTF2IP12, SARM1, PCDH7, NPNT, NECTIN1, TMEM63C, GRHL2,
TMEM196, RPEP3, PHB1P2, NUDT19P4, KCNB2, FXYD6, CSRNP3, SRCAP, CHRNA2, CNTN4, IGLL3P, DPPA2P4, GHRL, IMMTP1, MXRA7, CA8, PRG2, GRHL1, PTPN20, TACSTD2, NDUFB10P2, SH3BGRL2, SPTB, LRFN3, ONECUT2,
ERO1B, RIMBP2, TENM4, TEKT1, KCNJ6, RAB25, FFAR4, TMEM61, CDH12, B3GNT3, STARD10, HNRNPRP1, SGCD, CDC42BPB, ADGRG4, CYP2W1, GPR179, ZNF618, PON3, CFTR, BCAM, PCDHA8, MAP6, ZBTB4, NPIPB15,
MFSD1P1, SRRM3, GOLT1A, PPP1R26, B4GALNT3, DYRK1B, IQCN, GSE1, CHRND, ZNF727, VGF, ZNF663P, ATP11A, CDK5R2, MYL6P4, QPCT, PGR, SNX18P3, MAML3, EIF4BP2, ARMC3, SLC2A13, KRR1P1, ATP6V0CP1, DUSP9,
RAB26, SLC35F4, ARHGEF28, FASN, RAP1GAP2, PLEKHG6, IGSF11, GHSR, MAP9, SH3GL2, MTCYBP3, ALOXE3, SMARCA1, SGK2, LRRTM1, STMN2, MKRN5P, VWA3A, GPRC5C, DUSP26, MDC1, NLK, ENPP2, MNX1, POM121,
KL, CELA3A, NR4A2, KLHL1, DCDC2, CIB4, DCDC1, SIRPB1, KIAA1328, NAT16, MAGED4B, OVOL2, FAM47E-STBD1, LRP5L, SNAI1P1, DIRAS1, MAP3K15, HMGB3P9, FCF1P1, AMY2A, BMP5, F10, SOX6, PCDHA11, PRDX2P3,
CHPF, CCDC17, GCG, EML5, CRELD1, CACNA1H, KCNK17, FAR2P1, PTPN23, TSPAN2, MYO5B, MPP2, TEF, SLC25A39P1, SESN2, BHLHE41, KLK1, CFAP47, RTKN, CYCSP2, SOWAHA, INPP5J, EPB41L1, PDHA1P1, ZNF709,
CBLIF, SLC16A9, PRSS48, CADPS, TATDN2P2, NPAS4, SPAG1, SPDYE19P, DAGLA, SLC37A4, SLC9C1, MAJIN, OR7E14P, PRSS1, KDF1, GPRIN3, DNAJC6, CRB2, EBF4, GBF1, TLE6, SHB, DRC1, MEF2D, KCNJ13,
STXBP1, GDA, FGD1, GATA6, TRIM2, SLC6A6, NSUN7, ENTPD2, TMEM132B, SLC38A4, CHGA, DBNDD1, RASSF10, HNF1B, EFL1P1, KRT18, ATP6V1B1, CTNNA2, PRDX3P1, SBK2, ERICH5, KIF5C, KCTD8, MATN1, FFAR1,
SORBS2, GPSM1, MYO7A, SUMO2P14, FAM27E3, RBPJL, KCNA5, SH3PXD2A, CPB1, PRSS50, SNX18P9, PARD3, GIPR, NKX2-2, FER1L5, GC, SULF1, PCDHB8, SLC6A17, CCDC87, UCN3, OR7E100P, CLCP2, MLXIPL, BCOR,
PCDHB17P, RPL18AP2, TUSC3, SRMP2, ZNF821, TAS2R9, JAG2, MAL2, KCNK16, FAM222A, SUCLA2P3, TNRC18P1, MZF1, CYP2U1, LRCH2, MTCO2P11, CDK5R1, PAX4, MC1R, MEIS2, SEZ6L2, SMIM5, ARHGEF34P, RDH12, DSCAML1,
CHRNB2, AADAT, PCDHA7, ZCCHC14, PCDH1, GYG2, CRIPAK, PCSK1N, PCDH12, BAIAP3, APOBEC2, TMC4, ZFYVE9, SNX18P4, RAB17, GEM, RSPH1, LDLRAD3, SOX5, IPPK, ATF3, RNF224, LINC01347, CYCSP4, ELAPOR1,
TMEM86A, STX1A, IGFL1P1, CCDC187, WNT4, CYCSP38, UPF3AP3, RIMBP3C, PLEKHH1, CATSPER4, CALB2, SLC7A4, KCNH8, PIGUP1, CHL1, ANKRD52, CELP, CFAP184, NR4A3, MTATP6P11, GRB7, USP36, PBX2, FGF14, KRT8P43,
LCN1, ATG9B, DACT2, CCDC172, RIBC1, ZBTB21, BLOC1S5-TXNDC5, ARMC2, TPT1P5, RGS4, GAA, NPR2, CCNG1P1, TENM3, BRD7P4, DHRS2, PPM1E, WNT8B, ALMS1, ADGRA1, PCDHGA2, PRKCG, PHYHIPL, NIFKP8, CACNG4,
RAB11FIP1, DNAH14, MAPK4, PNLIPRP2, FCF1P7, CCDC150P1, MARK2P9, H2BC4, TRAK1, GOLGA2P3Y, GPR3, PPP1R3C, OTULINL, PRR36, CDYL2, CD177P1, COL10A1, MEGF11, TPD52, ADAMTS2, ACACA, DEFA1B, FOXP4, HRNR, HNRNPA1P45,
RAB36, EDARADD, SLC25A25, PRDM11, ISL1, MAN1A2P1, AACSP1, PRSS45P, KCNK12, MAB21L1, ONECUT1, ANKRD20A1, AFDN, ZBTB8OSP1, CRACD, ZNF165, CKMT1A, PROX1, AMER1, RGN, CDH1, PCDHGA4, TSPYL2, INA, RHPN1,
TUBB2B, PACSIN3, ZFHX2, PHB1P6, CBLC, GJA6P, WDR17, TMEM51, ANKRD18EP, MYADM, USP30, OR13D1, CCKAR, HMGB3P7, KCNJ11, SST, PLXNA2, PLCH2, TSHZ1, UNC80, UBE2CP2, ALDH1A1, CYP2C8, TMEM39A, ATP2A3,
RBM17P1, DLG4, PGAP4, DNAI1, SPOPL, EPB41L3, NRCAM, PER1, CYP4F24P, TSPYL4, DMRTA1, TSHZ2, SPMAP2, PTPN3, INSM1, HTR2B, PER2, PMCHL2, HADH, ELAVL4, CTBP2P8, NR1D1, CUL9, MISP, MTCO1P19,
EGR3, UNC5A, PRSS2, ATP7B, CREB3L2, TBC1D9, TOX3, CNOT3, GOLGA6L5P, SEMA4G, MUC16, YBX1P3, ARHGEF11, GPR158, HIPK2
